GO term: glucose-1-phosphatase activity
Species: Bos taurus
Database: Gene Ontology annotations
Description: Catalysis of the reaction: alpha-D-glucose 1-phosphate + H2O = D-glucose + phosphate.
Identifier: GO:0008877
Parent terms: is a sugar-phosphatase activity
Aspect: molecular function
Evidence codes: IEA electronic annotation; ISS sequence or structural similarity

Genes annotated directly (1):
- IMPA1 (inositol monophosphatase 1): enables, ISS; IEA
